# decreased otic epithelial cell proliferation

Organism: Mus musculus
Source: Mouse Genome Informatics, Mammalian Phenotype annotations of single-gene genotypes

reduction in the expansion rate of the otic epithelial cell population by cell division

Genes whose perturbation gives this phenotype (2):
- Eya1 (EYA transcriptional coactivator and phosphatase 1): Eya1<tm1Rilm>/Eya1<tm1Rilm> PMID:16916509
- Six1 (sine oculis-related homeobox 1): Six1<tm1Mair>/Six1<tm1Mair> PMID:12834866

Identifier: MP:0008064
Synonyms: reduced otic epithelial cell proliferation
Parent terms: is a decreased cell proliferation; is a abnormal otic vesicle morphology
